# MILTEFOSINE

Organism: Homo sapiens
Source: Probes & Drugs

Targets (12):
- AKT1 (AKT serine/threonine kinase 1): inhibitor; biochemical pActivity 5.02; cellular pActivity 5.02
- ABCB1 (ATP binding cassette subfamily B member 1): substrate
- ESR1 (estrogen receptor 1): biochemical pActivity 4.54
- AGTR1 (angiotensin II receptor type 1): biochemical pActivity 4.82
- ADORA3 (adenosine A3 receptor): biochemical pActivity 4.75
- FTL (ferritin light chain): biochemical pActivity 4.6
- ADRA1A (adrenoceptor alpha 1A): cellular pActivity 5.0
- PLA2G1B (phospholipase A2 group IB): inhibitor
- HEXB (hexosaminidase subunit beta): biochemical pActivity 5.38
- CDC25A (cell division cycle 25A): biochemical pActivity 4.6
- LMNA (lamin A/C): biochemical pActivity 5.45
- KCNH2 (potassium voltage-gated channel subfamily H member 2): biochemical pActivity 4.72
